# oculocutaneous albinism type III

Organism: Xenopus laevis
Source: Alliance of Genome Resources disease annotations
Evidence codes: IEA electronic annotation

An oculocutaneous albinism that has material basis in an autosomal recessive mutation of the TYRP1 gene on chromosome 9p23.

Associated genes (2):
- tyrp1.L (tyrosinase-related protein 1 L homeolog): implicated via orthology, IEA based on TYRP1 (Hsa)
- tyrp1.S (tyrosinase-related protein 1 S homeolog): implicated via orthology, IEA based on TYRP1 (Hsa)

Identifier: DOID:0070097
Synonyms: albinism 3; albinism III; OCA3; oculocutaneous albinism type 3; ROCA; rufous OCA
Parent terms: is a Nonsyndromic Oculocutaneous Albinism
